Organism: Homo sapiens
Source: ChEA3 tissue library, cervix
Content: genes co-expressed with the factor in samples of this tissue

Co-expressed genes (300):
RP13-685P2.7, ZNF29P, DDI2, RP11-927P21.12, GATA1, CTC-493P15.2, GTF2IP9, PRPS1P2, HSFX2, AVPR2, MED1, ATP5MC1P6, DUX4, COX6B1P5, RP11-460B17.1, RP11-927P21.6, RP11-382D8.3, RP11-109M19.4, DADB-127H9.10, RP4-612C19.2, RP11-667M19.5, AC013410.2, RP11-692E14.1, FABP5P15, RP4-581O6.1,
H3P26, RAP1AP, ZSCAN5DP, NUTM2HP, MIPEPP1, ATP5MFP6, MYL6P2, AC013286.1, COX6CP10, AC131056.6, MTND4LP9, GTF3AP1, AC016909.2, RP3-407E4.3, RP11-356O22.4, ANP32CP, MYBPH, GABRB2, RP11-478C1.8, COX7A2P1, AIG1P1, EIF4HP1, ATP6V0CP2, PHB1P2, ANGPTL8,
RP3-406A7.5, RAC1P7, AC013410.1, AC006987.4, SNX18P7, PHF5AP1, SNRPGP3, RP11-95J11.1, WFDC12, SERBP1P4, OCLM, MYOCD, IGKV1OR2-108, RP11-57B24.2, RLIMP2, RP11-302M6.4, RP11-624D20.1, GGT8P, RP11-764I5.1, BANF1P1, TPM3P1, RP3-348I23.3, CYCSP11, ALG3P1, AC005351.1,
DPRXP3, ST8SIA3, RPS2P41, AC079741.2, RP11-731C17.1, RP11-81B10.2, AL121578.7, AC010132.11, RP11-831F12.3, CTC-830E23.1, AC083862.6, RPEL1, RP11-438J1.1, RP5-1073F15.1, TRAJ30, AC007312.3, RANP9, KRT8P4, RP11-504G3.4, ZCCHC2, C1orf146, SEPTIN7P1, MRPL35P1, ANO7, RP11-241J12.1,
TBCAP2, RP4-592A1.2, LDHAL6FP, RP4-758J24.4, MTATP6P24, MORF4L1P1, BX072566.1, RP11-240B13.2, RCVRN, RP11-46A10.6, POTED, CTD-2339M3.1, COLEC10, MTCO3P2, RP11-9M16.3, CHCHD4P3, SPDYE21, CBX3P5, RP11-101O6.2, RP11-95I19.2, COX5BP2, CTD-2228K2.2, DMRTC1, H2AZP4, RP11-410C4.2,
AC023271.1, H1-1, COX7CP1, AC114812.9, YPEL5P2, DMRTC1B, MARK2P9, MAP2K4P1, MROH5, NBPF2P, RP11-572M11.2, PIP5K1A, RPS3P2, RP11-457I16.4, AADACL3, SELENOV, TEX38, OR52J1P, UBE2CP1, OR5BH1P, TMEM72, MARK3P3, FOSL1P1, CHIAP2, RPL12P44,
MINDY4, AC005033.6, RP11-63A23.2, MFSD1P1, HDAC1P2, RP11-167P22.4, EIF4BP5, IKZF4, AP000351.4, KRT17P7, PBX2, POGZ, PIGCP1, RP11-512F24.1, HOXB9, OR6W1P, ZSWIM5P1, RP11-427P5.3, CTD-2017C7.3, RP11-548K12.12, RP11-629O1.3, RP11-62J1.3, RP11-11N6.1, RP11-328C8.2, COQ10BP2,
RP11-8L18.2, ATP1B1P1, SH3GL1P1, RP11-248E9.4, DHX33, AC010878.3, CTD-3088G3.4, BTF3L4P1, RPS15AP10, RP11-692M12.5, AMMECR1LP1, AURKC, NLRP6, NUTM1, TNMD, RP11-309L24.6, RP11-20I20.1, RP11-214K3.5, RP3-497J21.1, SLCO2A1, KCNIP3, DNAI2, FCF1P7, NOP9, HNRNPH1P1,
WNK1, COX6CP13, OR7E155P, FBXW4P1, RP11-641C17.1, RP4-814D15.1, INSRR, RP11-662B19.1, KIF25, RP11-1281K21.9, OR7E117P, RP11-12J10.3, TMPRSS6, PDE1C, TNPO3, OCM, RPS20P33, TTC23L, CCT7P1, RP11-206F17.2, RP11-255A11.4, RP3-425C14.6, UBE2E1, SORCS1, RP4-581F12.1,
RHBDL3, RP4-730K3.3, CLDN6, LRRC38, CHODL, PTPRT, DRP2, RP11-174O3.3, DAMA-236L13.20, TCF20, PLET1, YIPF6, RP11-12A20.11, ARL5AP2, ARR3, RPRD2, RP11-325E14.5, CTC-432M15.3, PHB1P21, RP3-466I7.1, RP11-726G23.12, DEFB132, RP11-82K18.2, RPS14P4, CBLN3,
LL0XNC01-131B10.2, ARK2C, METTL27, ONECUT2, UBQLN1, CTAGE14P, RP11-797H7.1, CTD-2146O16.1, RP11-95P9.1, RP11-17P16.2, ZSWIM5, RP11-268I9.1, CTB-2L9.1, FSTL4, BNIP3P42, RP11-325E5.4, SHMT1P1, CACNA2D4, AC007256.5, HSPE1P2, NACAD, PIK3C2B, PHC1P1, RP11-291L19.1, NANOGP5,
ZNF664, RPL7P26, PHB1P15, RP11-556O9.3, SLC13A4, RP11-1060J15.3, RPL26P9, PIWIL3, SYT2, VSTM2B, PPIAP30, MORF4L1P7, CTD-2012J19.1, RBMS1P1, SPRING1, CDY7P, RP11-131M6.3, RP11-733D4.2, RCC2, HIPK2, MTCYBP14, SH3BP5, RPL12P20, HIGD1AP16, STH

Transcription factor: TBX20 (T-box transcription factor 20)
